GO term: ethanolamine metabolic process
Species: Bos taurus
Database: Gene Ontology annotations
Description: The chemical reactions and pathways involving ethanolamine (2-aminoethanol), an important water-soluble base of phospholipid (phosphatidylethanolamine).
Identifier: GO:0006580
Synonyms: ethanolamine metabolism
Parent terms: is a amine metabolic process; is a primary alcohol metabolic process
Aspect: biological process
Evidence codes: IBA biological aspect of ancestor; ISS sequence or structural similarity

Genes annotated directly (1):
- GDE1 (glycerophosphodiester phosphodiesterase 1): involved in, ISS; IBA
